endothelial cell proliferation
Danio rerio, ZFIN single-gene phenotypes, by affected structure or process

The multiplication or reproduction of endothelial cells, resulting in the expansion of a cell population. Endothelial cells are thin flattened cells which line the inside surfaces of body cavities, blood vessels, and lymph vessels, making up the endothelium.

Identifier: GO:0001935
Parent terms: is a epithelial cell proliferation
Child terms with annotated genes: blood vessel endothelial cell proliferation involved in sprouting angiogenesis (5)
Aspect: biological process

Genes whose perturbation gives this phenotype (3):
- arhgef7b (Rho guanine nucleotide exchange factor 7b): (decreased occurrence) arhgef7b<m292/m292>; la116Tg ZDB-PUB-120727-28
- vegfc (vascular endothelial growth factor c): (decreased rate) vegfc<hu6410/hu6410>; y1Tg ZDB-PUB-130624-1
- lmo2 (LIM domain only 2 (rhombotin-like 1)): (disrupted) y1Tg + MO2-lmo2 ZDB-PUB-161030-9

Further genes annotated to more specific terms (5):
nrarpb, mcamb, nrarpa, hif1an, ntn1a
